GO term: complement component C4b binding
Species: Sus scrofa
Database: Gene Ontology annotations
Description: Binding to a C4b product of the classical complement cascade.
Identifier: GO:0001855
Parent terms: is a opsonin binding; is a complement binding
Aspect: molecular function
Evidence codes: IEA electronic annotation

Genes annotated directly (1):
- MASP2 (MBL associated serine protease 2): enables, IEA
